Relations of Homo sapiens MAP1B in MSigDB transcription factor motif sets, through Pathway Commons

MAP1B has its expression controlled by AR; ATF3; ELK1; ESRRA; FOXO4; GFI1; GTF3A; HNF4A; LEF1; LHX3; NR3C1; OR5I1; PAX4; PGR; SF1; SOX9; SP1; SRY; TFAP2A; TFAP2C; VSX1; ZIC1; ZIC3.